abnormal small intestinal crypt cell physiology
Mus musculus (genes given as human orthologs), Harmonizome dataset MPO Gene-Phenotype Associations

any functional anomaly of the cells that make up the tubular intestinal glands found in the mucosal membranes of the small intestine (Mammalian Phenotype Ontology, MP_0010156)

Link: http://www.informatics.jax.org/searches/Phat.cgi?id=MP:0010156
Set type: phenotype
Association: gene-phenotype associations from phenotyping studies of knockout mice
Measurement: association by various assays depending on phenotype

Genes (7):
CFTR, CTNNB1, GLP2R, PRKDC, PTGS1, TERT, TIGAR
